Organism: Rattus norvegicus
Source: miEAA, GO Annotations indirect mature

microRNAs (6):
- rno-miR-1-3p
- rno-miR-132-3p
- rno-miR-500-3p
- rno-miR-34a-5p
- rno-miR-23a-3p
- rno-miR-139-5p

microRNA set: glutamate binding (GO:0016595)
